Ehlers-Danlos syndrome kyphoscoliotic type 1
Mus musculus, Alliance of Genome Resources disease annotations

An Ehlers-Danlos syndrome that is characterized by severe muscle hypotonia at birth, generalized joint laxity, scoliosis at birth, and scleral fragility and rupture of the ocular globe and that has material basis in homozygous or compound heterozygous mutation in the gene encoding lysyl hydroxylase (PLOD1) on chromosome 1p36.

Identifier: DOID:0080734
Synonyms: cerebral gigantism nevo type; EDS6; EDS6A; EDS VI; Ehlers-Danlos syndrome, hydroxylysine-deficient; Ehlers-Danlos syndrome, kyphoscoliotic type
Parent terms: is a autosomal recessive disease; is a Ehlers-Danlos syndrome
Evidence codes: IEA electronic annotation

Associated genes (1):
- Plod1 (procollagen-lysine, 2-oxoglutarate 5-dioxygenase 1): implicated via orthology, IEA based on PLOD1 (Hsa)
